MCUB (Homo sapiens): relations recorded in curated interaction databases

MCUB interacts with ABCB7 (BioGRID) [PMID 32877691]; ACAD9 (BioGRID) [PMID 32877691]; ACAT1 (BioGRID) [PMID 32877691]; ACOT1 (BioGRID) [PMID 32877691]; ACOT2 (BioGRID) [PMID 32877691]; AFG3L2 (BioGRID) [PMID 32877691]; AK4 (BioGRID) [PMID 32877691]; APLNR (IntAct/BioGRID) [PMID 28514442, 33961781]; ASPH (IntAct/BioGRID) [PMID 28514442, 33961781]; ATAD3A (IntAct/BioGRID) [PMID 22453275, 32877691]; ATAD3B (BioGRID) [PMID 32877691]; ATP5F1B (BioGRID) [PMID 32877691]; ATP5F1C (BioGRID) [PMID 32877691]; ATP5PB (BioGRID) [PMID 32877691]; ATP5PD (BioGRID) [PMID 32877691]; ATP5PF (BioGRID) [PMID 32877691]; ATPAF1 (BioGRID) [PMID 32877691]; BCS1L (BioGRID) [PMID 32877691]; CARS2 (BioGRID) [PMID 32877691]; CLPB (BioGRID) [PMID 32877691]; CNP (BioGRID) [PMID 32877691]; COX4I1 (BioGRID) [PMID 32877691]; COX5A (BioGRID) [PMID 32877691]; CS (BioGRID) [PMID 32877691]; DAP3 (BioGRID) [PMID 32877691].
MCUB interacts with DBT (BioGRID) [PMID 32877691]; DLAT (BioGRID) [PMID 32877691]; DLST (BioGRID) [PMID 32877691]; ECHS1 (BioGRID) [PMID 32877691]; ECSIT (BioGRID) [PMID 32877691]; ELAC2 (BioGRID) [PMID 32877691]; ERAL1 (BioGRID) [PMID 32877691]; ETFA (BioGRID) [PMID 32877691]; ETFB (BioGRID) [PMID 32877691]; FAF2 (IntAct/BioGRID) [PMID 26186194, 28514442, 33961781]; FECH (BioGRID) [PMID 32877691]; GADD45GIP1 (BioGRID) [PMID 32877691]; GATB (BioGRID) [PMID 32877691]; GLS (BioGRID) [PMID 32877691]; GLUD1 (BioGRID) [PMID 32877691]; GNAI2 (IntAct/BioGRID) [PMID 26186194, 28514442, 33961781]; GRPEL1 (BioGRID) [PMID 32877691]; GRSF1 (BioGRID) [PMID 32877691]; HADHA (BioGRID) [PMID 32877691]; HINT2 (BioGRID) [PMID 32877691]; IARS2 (BioGRID) [PMID 32877691]; IL2RA (BioGRID) [PMID 33961781]; IMMT (BioGRID) [PMID 32877691]; KGD4 (BioGRID) [PMID 32877691]; LARS2 (BioGRID) [PMID 32877691].
MCUB interacts with LETM1 (BioGRID) [PMID 32877691]; LRPPRC (BioGRID) [PMID 32877691]; MCU (BioGRID) [PMID 32877691]; MDH2 (BioGRID) [PMID 32877691]; ME2 (BioGRID) [PMID 32877691]; MMAB (BioGRID) [PMID 32877691]; MRPL12 (IntAct/BioGRID) [PMID 28514442, 32877691, 33961781]; MRPL13 (BioGRID) [PMID 32877691]; MRPL15 (BioGRID) [PMID 32877691]; MRPL18 (BioGRID) [PMID 32877691]; MRPL20 (BioGRID) [PMID 32877691]; MRPL21 (BioGRID) [PMID 32877691]; MRPL24 (BioGRID) [PMID 32877691]; MRPL27 (BioGRID) [PMID 32877691]; MRPL28 (BioGRID) [PMID 32877691]; MRPL3 (BioGRID) [PMID 32877691]; MRPL37 (BioGRID) [PMID 32877691]; MRPL38 (BioGRID) [PMID 32877691]; MRPL39 (BioGRID) [PMID 32877691]; MRPL4 (BioGRID) [PMID 32877691]; MRPL41 (BioGRID) [PMID 32877691]; MRPL42 (BioGRID) [PMID 32877691]; MRPL43 (BioGRID) [PMID 32877691]; MRPL44 (BioGRID) [PMID 32877691]; MRPL45 (BioGRID) [PMID 32877691].
MCUB interacts with MRPL46 (BioGRID) [PMID 32877691]; MRPL47 (BioGRID) [PMID 32877691]; MRPL48 (BioGRID) [PMID 32877691]; MRPL49 (BioGRID) [PMID 32877691]; MRPL50 (BioGRID) [PMID 32877691]; MRPL53 (BioGRID) [PMID 32877691]; MRPL58 (BioGRID) [PMID 32877691]; MRPL9 (BioGRID) [PMID 32877691]; MRPS10 (BioGRID) [PMID 32877691]; MRPS14 (BioGRID) [PMID 32877691]; MRPS16 (BioGRID) [PMID 32877691]; MRPS17 (BioGRID) [PMID 32877691]; MRPS18B (BioGRID) [PMID 32877691]; MRPS18C (BioGRID) [PMID 32877691]; MRPS2 (BioGRID) [PMID 32877691]; MRPS22 (BioGRID) [PMID 32877691]; MRPS23 (BioGRID) [PMID 32877691]; MRPS24 (BioGRID) [PMID 32877691]; MRPS25 (BioGRID) [PMID 32877691]; MRPS26 (BioGRID) [PMID 32877691]; MRPS27 (BioGRID) [PMID 32877691]; MRPS28 (BioGRID) [PMID 32877691]; MRPS30 (BioGRID) [PMID 32877691]; MRPS31 (BioGRID) [PMID 32877691]; MRPS33 (BioGRID) [PMID 32877691].
MCUB interacts with MRPS34 (BioGRID) [PMID 32877691]; MRPS35 (BioGRID) [PMID 32877691]; MRPS5 (BioGRID) [PMID 32877691]; MRPS6 (BioGRID) [PMID 32877691]; MRPS7 (BioGRID) [PMID 32877691]; MRPS9 (BioGRID) [PMID 32877691]; MT-CO2 (BioGRID) [PMID 32877691]; MTIF2 (BioGRID) [PMID 32877691]; MTNAP1 (BioGRID) [PMID 32877691]; NDUFA12 (BioGRID) [PMID 32877691]; NDUFA2 (BioGRID) [PMID 32877691]; NDUFA5 (BioGRID) [PMID 32877691]; NDUFA6 (BioGRID) [PMID 32877691]; NDUFA7 (BioGRID) [PMID 32877691]; NDUFA9 (BioGRID) [PMID 32877691]; NDUFAB1 (BioGRID) [PMID 32877691]; NDUFAF2 (BioGRID) [PMID 32877691]; NDUFAF3 (BioGRID) [PMID 32877691]; NDUFAF4 (BioGRID) [PMID 32877691]; NDUFAF7 (BioGRID) [PMID 32877691]; NDUFB10 (BioGRID) [PMID 32877691]; NDUFS1 (BioGRID) [PMID 32877691]; NDUFS2 (BioGRID) [PMID 32877691]; NDUFS3 (BioGRID) [PMID 32877691]; NDUFS4 (BioGRID) [PMID 32877691].
MCUB interacts with NDUFS6 (BioGRID) [PMID 32877691]; NDUFS7 (BioGRID) [PMID 32877691]; NDUFS8 (BioGRID) [PMID 32877691]; NDUFV1 (BioGRID) [PMID 32877691]; NDUFV2 (BioGRID) [PMID 32877691]; NDUFV3 (BioGRID) [PMID 32877691]; NEFL (BioGRID) [PMID 32877691]; NFS1 (BioGRID) [PMID 32877691]; NIPSNAP1 (BioGRID) [PMID 32877691]; NME4 (BioGRID) [PMID 32877691]; NNT (BioGRID) [PMID 32877691]; NT5DC2 (BioGRID) [PMID 32877691]; OGDH (BioGRID) [PMID 32877691]; OXA1L (BioGRID) [PMID 32877691]; PAM16 (BioGRID) [PMID 32877691]; PDE12 (BioGRID) [PMID 32877691]; PDHA1 (BioGRID) [PMID 32877691]; PDHB (BioGRID) [PMID 32877691]; PDHX (BioGRID) [PMID 32877691]; PHB1 (BioGRID) [PMID 32877691]; PHB2 (BioGRID) [PMID 32877691]; PNPLA8 (BioGRID) [PMID 32877691]; PPIF (BioGRID) [PMID 32877691]; PTCD3 (BioGRID) [PMID 32877691]; PTPMT1 (BioGRID) [PMID 32877691].
MCUB interacts with PYCR1 (BioGRID) [PMID 32877691]; PYCR2 (BioGRID) [PMID 32877691]; RNF4 (BioGRID) [PMID 29180619]; RTN4IP1 (BioGRID) [PMID 32877691]; SEC62 (BioGRID) [PMID 33961781]; SECTM1 (BioGRID) [PMID 33961781]; SETDB1 (IntAct/BioGRID) [PMID 26186194, 28514442, 33961781]; SHMT2 (BioGRID) [PMID 32877691]; SLC30A9 (BioGRID) [PMID 32877691]; SLIRP (BioGRID) [PMID 32877691]; STOML2 (BioGRID) [PMID 32877691]; SUCLA2 (BioGRID) [PMID 32877691]; TACO1 (BioGRID) [PMID 32877691]; TIMM44 (BioGRID) [PMID 32877691]; TRMT10C (BioGRID) [PMID 32877691]; TXNDC15 (IntAct/BioGRID) [PMID 26186194, 28514442, 33961781]; VARS2 (BioGRID) [PMID 32877691]; VWA8 (BioGRID) [PMID 32877691]; ZBTB16 (IntAct/BioGRID/HPRD) [PMID 16169070].
MCUB is in a complex with MCU (IntAct/CORUM) [PMID 14681455, 24231807, 31533452, 32093523, 32315830]; MICU1 (IntAct/CORUM) [PMID 14681455, 24231807, 31533452, 32093523, 32315830]; MICU2 (IntAct/CORUM) [PMID 14681455, 24231807, 31533452, 32093523, 32315830]; SMDT1 (IntAct/CORUM) [PMID 14681455, 24231807, 31533452, 32093523, 32315830].